long QT syndrome 6
Xenopus tropicalis, Alliance of Genome Resources disease annotations

A long QT interval syndrome that has material basis in dominant inheritance of mutation in the KCNE2 gene on chromosome 21q22.11.

Identifier: DOID:0110648
Synonyms: LQT6
Parent terms: is a autosomal dominant disease; is a digenic disease; is a long QT syndrome
Evidence codes: IEA electronic annotation

Associated genes (1):
- kcne2 (potassium channel, voltage gated subfamily E regulatory beta subunit 2): implicated via orthology, IEA based on KCNE2 (Hsa)
